Transcription factor: Ctcf (CCCTC-binding factor) (part 3 of 9)
Species: Mus musculus
Database: UniBind robust binding sites
Method: ChIP-seq peaks with a well-placed motif match, within 1000 bases of a transcription start site; from most of the collection's experiments

Genes with a site, most supported first, continued:
C920006O11Rik, Ccdc201, Mat2b, Sar1b, Gm12316, ENSMUSG00000093300, Ighv10-1, Snrnp48, Gm5089, Adcy9, Atp5po, ENSMUSG00000087190, Rpp21, Or10q12, Mutyh, Toe1, Rsrp1, Uso1, ENSMUSG00000109724, ENSMUSG00000074235, Thap11, Gm6798, Gm47725, Gm12246, Gm24887,
ENSMUSG00000096349, Rbm25, Gm48163, Cc2d2b, Bahd1, Gm2979, 4930577N17Rik, ENSMUSG00000092928, Mgll, ENSMUSG00000097730, Dcp1b, ENSMUSG00000100707, Ube3a, Hddc3, Usp35, Kctd21, Saraf, Gm45538, Ddx39a, ENSMUSG00000110611, Glg1, Gpbar1, Syne1, Arhgap45, Slfn10,
Ttc32, Gm11340, Tpt1, Gm4285, Gm9536, Gm49720, Accs, Gm15417, Gm24395, Gm24607, Gm22660, Nupr2, Cadps2, Pde3a, Gm45315, Sirt2, Nfkbib, Hnrnpl, Gm44702, ENSMUSG00000108620, ENSMUSG00000109598, Myrip, Gm38039, Utrn, Dip2a,
Rassf3, Sh3bp5l, C78197, Slc25a10, ENSMUSG00000086929, Gm48626, Phf7, Glud1, Shld2, Snord83b, Tnp2, Gm22268, Gm18736, Catsperh, ENSMUSG00000068466, Gm13261, Gm43857, Efcab12, Gm2716, Cdyl2, Hsbp1, Usp44, Slu7, Adam17, Gm49586,
Sertad4b-ps, Ighv1-74, Gm22330, Nt5el, Trav23, Cyrib, Hspa13, Tmem132a, Sfr1, Eng, Hck, Fabp5, Mir7026, Tbx3, Foxk1, Fxyd7, Gm26981, ENSMUSG00000109898, Gm6658, Fer1l5, Atf3, Stox1, Hbp1, Scin, Gm47902,
Gm10406, Ercc4, Gm15729, Fgd2, Zfp563, Fcna, Rab5if, Pgrmc2, Arnt, Ep400, Gm15559, Gata2, ENSMUSG00000108125, Hpn, Eif4g2, Ing2, ENSMUSG00000074357, Gm16329, ENSMUSG00000111884, Rab34, Trib2, ENSMUSG00000097580, ENSMUSG00000115848, Pcdhb5, Cds2,
Snrpb2, 1700009N14Rik, ENSMUSG00000090839, ENSMUSG00000080597, Slc25a40, Adgra3, Gm42460, Fam222a, Mir210, Nudt7, Gm17545, Dpy19l1, Gm47772, Myzap, Map4, Gm37335, Il18r1, Gm47969, Gm5424, ENSMUSG00000112641, Gm36208, Tlcd3a, Cmpk2, Tcl1b2, Kcnv1,
Mapk11, Gm25268, Slc5a1, Gm43129, Gdpd5, ENSMUSG00000110078, Psmb10, Tmod2, Gm16004, Rpl29, Mir2137, Arid3a, Dio3, Mir1247, Dio3os, Nup58, Matn2, Cyc1, Rnf138, Rab3il1, Best1, Spout1, Prrc2b, Anxa5, 1810062G17Rik,
Mir7009, Afg2a, Nudt6, Slc27a3, Trnau1ap, Tmem201, Smkr-ps, Trbv12-3, Zscan18, Irf2bp1, Gemin7, Ceacam2, Folr1, Or10a3b, Rgs10, Dusp8, ENSMUSG00000109958, ENSMUSG00000109697, ENSMUSG00000100825, Cimip7, Lss, Sfi1, 4930412M03Rik, Tanc2, Krabd5,
Gm15326, Gm26916, ENSMUSG00000098967, Atp6v1c1, Adsl, Tor1a, Chgb, Gins1, Cdh22, Rpa2, ENSMUSG00000099869, Prkcg, Pold1, Ppp4c, ENSMUSG00000003812, Gldn, Gm18378, Topaz1, Gm18119, Purb, G3bp1, Slc13a2, Psmd3, Gm48318, Rgs6,
Kif27, Lims2, C330008A17Rik, Pcdhb2, Gm48683, Ebf4, Iqgap3, Gem, Frmpd1, Mir7228, Zfp128, Dbp, ENSMUSG00000076961, Tex36, Nacc1, Prtg, Tspan7, Tomm40l, Galnt4, Gm48768, Pmp22, Gm9368, Slc7a7, Abhd10, Smndc1,
ENSMUSG00000117768, ENSMUSG00000092851, ENSMUSG00000075020, Inpp5b, Sema3d, Nub1, Gm43677, Gm27252, Gm45220, Rsf1, ENSMUSG00000084945, Snx33, Gm23595, ENSMUSG00000082284, 5730416F02Rik, A830018L16Rik, Rgs8, Mpzl1, Csnk1g2, Gm49201, Gpr84, Pkdcc, Gm27178, Gpha2, Slc2a8,
Gm37170, Ccnl1, Gm37305, Gm22531, Sbk2, Mir344, Pde8a, Ascl2, Maf, Cox5a, Cnksr2, Sgta, Gm18730, Atp2a3, Sphkos, Lgals3bp, Gm48605, Tfap2a, Zfp712, ENSMUSG00000114516, Mrpl39, ENSMUSG00000088171, Ift70a1, Cdk5rap1, Ppp1r3d,
Fam217b, Xkr8, Mir1960, Gm43500, Creld1, Hrh1, Anapc15, Glb1, Tmppe, Gm24470, Msl3l2, Grip1, ENSMUSG00000093858, Crk, ENSMUSG00000113570, ENSMUSG00000091887, Gm47150, Zfp369, Ift88, Naa16, Mir5130, Kctd12, Mir6960, Slc12a6, ENSMUSG00000096764,
Atp8a1, Gm5108, Gm42797, Gm44833, Tmem170, Cadm1, Tex13d, Hs6st1, Inhbb, Ap3d1, Cyfip2, Guk1, Gm11500, 2410018L13Rik, Gm48046, Gm22149, ENSMUSG00000104848, Gm48336, ENSMUSG00000114540, Trav4-4-dv10, Gm24579, Mpv17l, Pdxdc1, Gm22672, Tmem242,
Rbm43, Prrg4, Platr27, Malsu1, Gm17720, Tle7, Rfwd3, Pdcd7, Gm23949, Slc35f5, ENSMUSG00000112267, Poc1b, Nap1l1, Eif4a1, H1f9, Tmc8, Gm9229, ENSMUSG00000095905, Nfatc4, Krt78, ENSMUSG00000076304, Gm48979, Clic1, ENSMUSG00000096022, Tmem247,
Lvrn, Prdx5, Kiz, Gzf1, Mrps21, Sars1, Gm12910, Gm22557, Srrm3, Mrps25, Gm44280, Gm8523, Ccnd1, Rps12-ps24, Jund, Atp6v0d1, ENSMUSG00000104168, ENSMUSG00000065758, Slc2a12, Ccar1, Tmtc2, P2rx5, Cdk5r1, ENSMUSG00000098992, Icam2,
Degs2, Trav7d-4, Slc39a14, Prkag1, Gm37606, Mir5114, Cacnb2, ENSMUSG00000075525, Nacc2, Gm43400, Clic4, Ctbp1, ENSMUSG00000084878, Ddx51, Noc4l, Gm42456, Plpbp, ENSMUSG00000091154, Tradd, Fbxl8, Fut4, Barx2, Cops5, Gm47959, Nfasc,
Rgs17, Popdc1, Btnl9, Iba57, Kcnh5, Ndst2, Gm19811, Zfp623, Mis18a, Flywch2, ENSMUSG00000102827, Lrp5, ENSMUSG00000075416, Gm13474, ENSMUSG00000083401, Spag4, Fat4, Gm29230, S100a3, Manea, ENSMUSG00000072769, Tmem271rt, Oas1d, Gm15747, Slc37a3,
Trbv2, Exoc6b, Gm5051, Fam24b, Utf1, Arhgap20, Tpbg, Lman2l, Slc16a14, Gpr37l1, ENSMUSG00000065011, Tob1, Msl1, Nkiras2, Fbxo33, Gm23195, Gfod1, ENSMUSG00000093116, Gm3739, Cgrrf1, ENSMUSG00000061510, Twf1, ENSMUSG00000115992, Lhfpl6, Gm42901,
Gm42814, Plk3, Vamp9, Rpl37rt, ENSMUSG00000084469, ENSMUSG00000088832, Zfp771, Gm45554, ENSMUSG00000110000, Maml2, Prkcsh, Odad3, Gm28731, Rab6b, Pign, F5, Gm16548, Gm16235, Gm23698, Ascc2, Per1, Gm11431, ENSMUSG00000098641, ENSMUSG00000104896, Pcgf2,
Slc12a7, Gm49378, Gm49537, Shisal1, Spry1, Gm42922, Efhd2, Gm29367, Lcorl, Gm43571, ENSMUSG00000093964, 2310008N11Rik, ENSMUSG00000070111, ENSMUSG00000060019, Nfat5, Mon1a, Gm25502, Metap2, Cdk13, Mmrn2, Trav6-2, Nup155, Brd4, Gm26549, Gm49906,
Siglec15, Wdr74, Zfyve27, Mrps28, Atp11b, Patj, ENSMUSG00000065320, ENSMUSG00000108181, Hnrnpf, Gm44735, Gm48193, Clstn2, ENSMUSG00000101387, ENSMUSG00000095752, Kcnmb4, Kcnmb4os2, Wwc1, Ubqln1, Ndfip2, ENSMUSG00000087982, Nedd4l, Phyh, Gm23858, ENSMUSG00000087382, ENSMUSG00000105654,
Hs3st1, Mat2a, Particl, Zfp110, Crx, Pafah1b3, ENSMUSG00000104113, Gm7653, Sack1b, U2surp, Gm28424, Glyctk, Gm37502, Samd5, ENSMUSG00000098601, Gm18153, ENSMUSG00000099735, Mapk4, Gm9925, Dkk1, Gm25420, Ctcfl, Or2a20, Fam98c, ENSMUSG00000099098,
Capn5, ENSMUSG00000097749, Or2d3b, Pnpla2, Coprs, Upf1, Fam168b, Gm37896, Slc16a10, Gm12165, ENSMUSG00000082550, ENSMUSG00000080823, Etv1, Gm25970, Actn1, Gm47766, Gm47879, ENSMUSG00000102765, Gm15908, Wnt5a, Ripk3, Itga5, Map3k4, 4732491K20Rik, ENSMUSG00000118107,
Ddah2, Rab31, Pcdha10, Cyb5a, Carnmt1, Sorcs3, Pkn2, Gm43646, ENSMUSG00000067719, Mthfd2l, Zfp956, Gm5577, Atf7ip, Gm44140, Hcst, Nr1h2, Tars3, Fgf20, Chst2, Gm37805, ENSMUSG00000083119, Gm26406, Atp1b1, Susd4, Dnajc12,
Anks1b, Gm52966, ENSMUSG00000085733, Kcns3, Ighv1-55, ENSMUSG00000114922, Gm18147, ENSMUSG00000092966, Itprip, Rpp38, Otud1, Agpat2, Morrbid, Snrpb, Mettl25b, Isg20l2, Ndc1, 5830444B04Rik, Ran, Gm42790, Mrps35, Or6z6, Gm18212, ENSMUSG00000065915, Slc44a2,
ENSMUSG00000110774, Scamp2, Plscr2, Dusp7, Churc1, Gm6049, 5033430I15Rik, Diras2, Gfm2, Nsa2, Hgh1, Pcdhb22, Mtch2, Tshz2, ENSMUSG00000083793, Ttpa, Draxin, Il6, Rest, Nlrp12, Eps8l1, Zfp61, ENSMUSG00000099089, Dusp4, Ccsap,
1600029O15Rik, Hsf3, Eif1ax, 2810414N06Rik, Mir7688, Mrps24, Ogdh, Gm11522, Gm47852, Lyst, Rpp40, ENSMUSG00000114665, A330048O09Rik, Adra1a, Vwa8, Rai14, 4930556M19Rik, Gm5468, Csdc2, Gm49483, Nxpe3, Slc35b2, Gm14325, Wars2, Gstm2,
Gm13271, Gm49884, Smpdl3b, Dnajc16, ENSMUSG00000107098, Wnt16, Wasl, Gcc1, ENSMUSG00000086176, Tgfa, Klf15, Gm15687, Gm44737, Or55b10, ENSMUSG00000109404, Aldoa, Lonrf1, Osgin1, Cdkn2d, Cdkl5, Gm8885, Xpr1, Hmga2, ENSMUSG00000112716, ENSMUSG00000107400,
Rnf43, Cd300lg, Smurf2, ENSMUSG00000099125, Gm24434, Hhipl1, Mir3071, Mir434, Mir432, Mir136, ENSMUSG00000094087, Stard3nl, Gm42683, Pxdc1, Gprin1, Sh3bp5, Trav6-4, ENSMUSG00000093262, Unkl, Nebl, Gsn, Foxe1, ENSMUSG00000087383, Ptbp3, ENSMUSG00000046145,
Ccdc17, Yrdc, 1110065P20Rik, Gm9924, Gm26647, Ncor2, ENSMUSG00000084613, Clip3, Gm45694, Rln3, Rrad, Gm33023, ENSMUSG00000098262, ENSMUSG00000082189, Dner, Nectin4, ENSMUSG00000111377, Gm22753, Sumo2, ENSMUSG00000069755, 3110053B16Rik, Serpina11, Rcor1, Ighv1-64, ENSMUSG00000114300,
Trav11n, Sorbs3, Pcdh9, Puf60, ENSMUSG00000098996, Nr4a1, Ccdc50, Iqcg, Rpl35a, Mpnd, Thumpd2, Map4k2, Ablim1, Mir3473g, Gm22279, Nr1h5, 9530052C20Rik, Slc24a2, Mier1, Padi2, ENSMUSG00000064704, Lrrc23, ENSMUSG00000075906, Trim28, Kcnc3,
Selenos, Gm45081, Gm45665, ENSMUSG00000094895, ENSMUSG00000100280, Nudcd2, Hmmr, ENSMUSG00000081924, Ccl9, Lsm12, Brf1, Armh2, Trav9-4, Nipbl, Ndufb9, Tatdn1, Eif4b, Gm19522, Birc6, Aldh18a1, Gm27042, ENSMUSG00000086340, Itprid2, Tubgcp4, Zscan29,
Pofut1, Plagl2, Gm33051, Cdc42se1, Mllt11, Gm42682, Syt6, Mir6380, Dapp1, Il11ra1, B230208B08Rik, Ifnz, Errfi1, Ski, ENSMUSG00000106538, Grm8, Gm44111, Tdrd12, ENSMUSG00000099715, Dbndd1, Gm6184, Krtap12-23, Znrf3, Sertad2, Sap30l,
2010001A14Rik, Nxn, Nat9, Gm49384, Eif5, Gm47405, B4galt7, Gcnt4, Ccnt1, Gm34152, Chaf1b, Mas1, E4f1, Luc7l, Rab11b, ENSMUSG00000090952, ENSMUSG00000073405, BC023719, Zfp24, Gm52998, Mir7655, Klhl23, Vps39, Rpl23a-ps4, Mthfr,
Clcn6, A430005L14Rik, Kctd7, Galnt17, Gm44093, Txnrd3, Emc10, Garin5a, Rcn3, ENSMUSG00000109673, Gm24469, Ces1b, Gm38574, Gm37568, Gm22592, Rpl10, ENSMUSG00000089141, ENSMUSG00000093956, Gm25322, Gm43544, Slc16a7, Gm47862, Gm22284, Mgat4b, Hdac5,
Mir8101, Gm25438, 9230104M06Rik, Gm30948, Gm23340, Smdt1, Morc3, ENSMUSG00000116927, 6330415G19Rik, Uqcc2, Abcg1, Gm50146, 1700030N03Rik, Syt7, Gcnt1, Smc5, Tor4a, ENSMUSG00000074763, Ctsa, Hspa4l, ENSMUSG00000105389, Pou5f1-rs4, Zfp462, Ncmap, Gm43658,
Zfp605, Gm13832, ENSMUSG00000104980, Hspb1, 9130019P16Rik, Prickle2, Pdzrn3, Gm43909, Gm15767, Gm44022, Ntn5, Myod1, Gm8667, ENSMUSG00000066245, Or5p5c-ps1, Gm39090, ENSMUSG00000108874, ENSMUSG00000109442, Rasa3, Dhps, Gm37983, Fbxl2, Firre, Mcm6, ENSMUSG00000049881,
Rasal2, ENSMUSG00000102817, Map2k2, Gm25930, Dnmt3a, Gm49330, Gm25913, Spata31d1a, Ahrr, Gm47052, Mapk1ip1l, ENSMUSG00000114977, ENSMUSG00000072492, Spryd7, Dzip1, Vmn2r-ps134, Mir877, Greb1l, Smim33, Prdm6, Kcnt1, Fndc3b, 1110032F04Rik, Gm17641, Nmd3,
Syt11, Gm55835, Ctxnd2, Tmem64, Kif2c, Mmp23, Pcgf3, Hip1r, Gm15498, Zkscan5, Gm5723, Ceacam9, Zfp568, Gm28615, Sv2b, 1500012K07Rik, Spef1l, Gm45452, Gm24335, Aph1c, Gm17098, ENSMUSG00000094630, Hdx, Gm37080, Suco,
Rgs7, 4930488B22Rik, Gm23680, Txlnb, Gm20655, H60b, Pawr, Rufy1, Cdrt4os1, Mink1, Fam222b, ENSMUSG00000098943, ENSMUSG00000105025, Plekhh3, Gm19196, Samd8, Abhd4, Gm23593, Ednrb, Parn, B4galt4, Mrpl28, Pi16, Stap2, Zbtb14,
ENSMUSG00000071867, ENSMUSG00000088144, Gm28935, Sec16a, 0610009E02Rik, ENSMUSG00000084446, ENSMUSG00000104831, Pigk, Clta, Epb41, Miip, Fv1, Gm42450, Cmklr1, ENSMUSG00000107387, ENSMUSG00000093535, 1600020E01Rik, BC064078, Coa4, Gins2, ENSMUSG00000097773, Setd2, Maip1, Tyw5, Irs1,
Zc3h11a, Gm12265, Aloxe3, ENSMUSG00000088184, Hap1, Dlk1, Serpinb6a, Flnb, Trav6d-4, Trav9-1, Gm16973, Gga1, Naga, 4833422M21Rik, ENSMUSG00000080342, Nlrc4, Cox7a2l, Cystm1, Rhod, A930001C03Rik, Dmrt1, Erlin1, Dab2ip, Gnasas1, ENSMUSG00000098342,
ENSMUSG00000098535, Schip1, Mir190b, ENSMUSG00000099002, Gm25053, Tardbp, Tbl2, Rasl11a, Gm8675, n-R5s162, ENSMUSG00000045095, Supt5, Gm25661, Gm48562, ENSMUSG00000083683, ENSMUSG00000094655, Vil1, Serpine2, Gm6679, Zbed6, Rpl21-ps1, ENSMUSG00000089392, B230208H11Rik, Gm22811, Ckap4,
Actr6, Wdpcp, Mdh1, Gltpd2, Fam20a, Gm19605, Gdi2, Lgals8, Sema3g, Styx, Dad1, ENSMUSG00000095169, Pmm2, Tmem186, ENSMUSG00000095395, ENSMUSG00000105863, Chmp2b, Rmdn2, Uqcc3, 4933411K16Rik, Gm25541, Gm26408, ENSMUSG00000078684, ENSMUSG00000087743, Ndst3,
St6galnac3, Gale, Rpl31-ps5, Mlec, Alox5ap, Gm45193, ENSMUSG00000108042, Gm45140, Faap24, Rpl13a, Fhod1, Map3k21, Ppan, Exog, 4930516B21Rik, ENSMUSG00000085507, Eif5b, Txndc9, 2810459M11Rik, Gm7776, ENSMUSG00000097925, Ppp1r14c, ENSMUSG00000094521, Fhl4, Tmem263,
Arl1, Gm4925, Nefh, Ccdc117, Snord96a, Snord95, Arhgap23, Mafg, ENSMUSG00000097002, Trdv3, ENSMUSG00000106195, Them6, Cerk, Tamalin, A330009N23Rik, Gm22977, Gm25008, Washc1, Marchf5, Cpeb3, Gm6937, ENSMUSG00000025783, Dync1i2, Gm38034, Pdgfc,
Gm25167, Gm45477, Slc16a1, Podn, Col8a2, Hfm1, Gm50474, ENSMUSG00000106827, Lrrtm4, Dusp11, Bhlhe40, Rhpn2, Gm44508, Fam181b, ENSMUSG00000054061, Caly, Nek5, ENSMUSG00000110773, Gm44503, Dnaaf4, Fbxo9, Slc17a5, Amotl2, Med14, Gm14634,
Gm9, Tro, Rpl37a, Mir5104, Polm, Gm21989, ENSMUSG00000116627, Ighv7-3, Ighv1-53, Ripk1, Gas1, Gm48488, Gm24118, Lats2, Rpl26-ps4, Gm19052, Garem1, Taf5, Atf2, Tmx4, Tmod4, Slc72a1, Gm18916, Npnt, Agap3,
Wdr86, Gm43809, Zkscan14, 0610040F04Rik, ENSMUSG00000095146, Mrpl51, Ncapd2, Lrrk1, Gm18599, Msantd2, Vbp1, Mreg, ENSMUSG00000093843, Sphkap, Hdlbp, Rnf146, Celf5, Polr3b, ENSMUSG00000097309, ENSMUSG00000089146, Gm48591, Rapgef6, ENSMUSG00000093572, Scrn2, Gm47686,
Nrg3, Fbxo4, Ncbp2, Scaf4, Fam234a, ENSMUSG00000117069, Yipf4, ENSMUSG00000091561, Zfp106, Dbndd2, Pex2, Pum1, Fndc10, Gm43791, Gm42161, Tpst1, Gm8945, Dysf, Cacna1c, Lrtm2, Fgfr1op2, Ints13, ENSMUSG00000089111, Zfp689, B130055M24Rik,
Gm44776, Defb3, Ash2l, Hgsnat, Zfp703, Gm45269, Ilf3, Kmt2a, Smad6, Syncrip, ENSMUSG00000056418, Cmc1, Gm17399, Armcx4, B230119M05Rik, Chit1, Tmem9, Klf16, Gm48435, Gm47840, Dock2, Lyrm7, Gm12306, ENSMUSG00000088787, Dusp14,
Tlk2, ENSMUSG00000099681, Sstr2, ENSMUSG00000093083, Gm48669, Nampt, Ighv1-62-3, Gm11333, Gprin2, Gm18080, Clybl, ENSMUSG00000084316, Tomm22, ENSMUSG00000091050, Tnfrsf21, Cul7, Nfya, Oard1, Socs5, Wnt8a, Pou4f3, ENSMUSG00000118060, Acvr2a, ENSMUSG00000082417, Celf1,
Lmo2, Ccdc169, Gm11943, ENSMUSG00000081309, Hpcal4, 1700045H11Rik, Or2r11, Gm8039, Tsen2, Cand2, Gsg1, Pyroxd1, Gm20553, Ppm1n, Ffar2, Mir7053, Gm45052, Fzd4, Xylt1, Gm45153, Tti2, Stox2, Tox3, 4732419C18Rik, Gm45874,
Pdgfd, Zglp1, Bag2, Ttll4, Htr2b, Gm17973, Lpgat1, Gm48697, E030030I06Rik, Cry1, Dnai2, Gm6068, Gm7986, Gm26709, Gm25486, Ighv5-9, Kif13a, Fam107a, Tkt, Enox1, Copz1, Tdgf1-ps2, Ppp2r2b, Gm46644, Nolc1,
Abl1, Gm13427, LOC139307843, Epc2, Emc7, Eid1, Gm11673, Gm37274, ENSMUSG00000109716, Usp48, Atp2a2, Prrt4, ENSMUSG00000107758, Ankrd53, 1700124L16Rik, Strn4, Fkrp, Cic, ENSMUSG00000077711, Gm25922, Vstm2b, Ptpn5, Or10ab4, Igf2, Samd1,
Minar1, Adamts7, Stt3b, Cysltr1, ENSMUSG00000087538, Rgl1, Gm37258, Adgrg6, ENSMUSG00000111888, Gm49344, Pip4k2c, Mir196a-1, Prkca, Abcd4, Ylpm1, Mylip, Gm47003, Mfng, Cox17, ENSMUSG00000095464, Gm16181, H2-M5, Foxp4, Tgif1, Gm9320,
Gm54798, Fads2, Ptgdr2, Mir6405, Bend7, Plxdc2, Skida1, Gm14248, Gm14205, Gstm5, 4933431E20Rik, Gm22713, Bach2, Shb, Nsun4, Rims3, Tpst2, Gm43353, Mir7229, ENSMUSG00000107353, ENSMUSG00000106674, Mansc1, Rnf225, ENSMUSG00000076445, ENSMUSG00000090467,
Gm18561, Slc9a5, Rhou, Hepacam, ENSMUSG00000111264, Mmgt1, Htatsf1, Bcap31, Abcd1, Cyp20a1, Rab3gap1, Snord47, Gm25789, Adamts14, Neurog3, Rrp1, Txnrd1, Mterf2, Smtn, Map2k3, Map2k3os, Tmem97, Erbb2, Gm12359, Casc3,
Tcam1, Ern1, Adcy3, Gm48808, ENSMUSG00000112779, Gm48110, Gm48771, Fbxw17, Ppp1r3e, ENSMUSG00000101797, ENSMUSG00000116125, Slc2a13, Amigo2, ENSMUSG00000116132, Gm26769, Gm50295, Hmga1, Gm49774, Pigf, Cript, Abhd3, 4930563E18Rik, Cep78, C130060C02Rik, Arrdc1,
Rassf2, Slc32a1, Gm14204, ENSMUSG00000099334, Gm26379, ENSMUSG00000093180, ENSMUSG00000085922, ENSMUSG00000059064, Gm43772, Srrm4, Acad12, Gm15751, Trbv3, Cycs, 5430402O13Rik, Gm44315, Gm45867, Gm6905, Zfp553, ENSMUSG00000088542, Igf2os, Mir8110, Map1lc3b, Ibtk, ENSMUSG00000103715,
Shisa5, Ccl20, ENSMUSG00000103722, Gm48728, Ptprk, Gm48867, Gm12036, Mir22hg, Doc2b, Gm11425, Pole2, Gm47545, Gm8075, ENSMUSG00000076674, Ighv13-2, Gm8281, Mir378c, Sox7, Fbxl7, Cdc42ep1, Sult4a1, Vapa, ENSMUSG00000117556, Ppargc1b, Impa2,
Atp9b, Gm50413, 4930414N06Rik, Nr6a1, Fmnl2, Zfp385b, Ctdspl2, Mageb3, Sirpa, Zfp120, Ncoa6, Acad9, Khdc4, Gm43714, Lamtor3, Gm43689, ENSMUSG00000083376, Stoml2, Dennd4c, Scp2, Bmp8b, Stpg1, Gm42559, Evc, Cracd,
ENSMUSG00000064617, ENSMUSG00000087336, Adck2, Ssbp1, Mad2l1, Gm44170, Usp5, Bcat1, Eml2, Mir330, Insyn2a, Krtap5-25, ENSMUSG00000110289, Disc1, ENSMUSG00000099631, Col19a1, Dytn, Fam78b, Gm16701, Rfx4, Tmcc3, Rmnd5b, Mpdu1, Mir1934, Rnft1,
Fbxo47, Gm11630, Nags, ENSMUSG00000087339, Nherf1, Rnf213, Gm47391, Gm48037, Gm46419, Gm48733, Hexb, Tnpo1, Gm21798, ENSMUSG00000116072, Mir6365, Cyp2ab1, Rubcn, Gm27001, ENSMUSG00000117786, ENSMUSG00000092549, Myof, Slf2, Odf2, Zfp1001, Mir8099-1,
Celsr2, Zmym6, ENSMUSG00000098364, Srarp, ENSMUSG00000028590, Gm24002, Mir34a, Gm37795, 1700109H08Rik, C130026L21Rik, ENSMUSG00000104830, Aacs, Gm42805, ENSMUSG00000082308, Hmgb1, Gm13717, Gm44044, Cdca3, Gm26666, ENSMUSG00000003271, Entrep2, Mesp2, Taf10, Tmem9b, 4930431P19Rik,
Gm27991, Mir7060, Mcm5, Fbxl12, Ubl5, Jam3, Rfx7, 4930509E16Rik, Gm23057, Cdc50a, 4930429F24Rik, Gm37678, Rpl14, Arhgap4, Creb1, ENSMUSG00000102548, Lbr, Gm19058, Gm37783, Ddt, ENSMUSG00000086839, Adprm, Sco1, Slc13a2os, Synrg,
Acly, Foxk2, Efcab10, Atxn7l1os2, Cep128, Gm11290, Gm8546, Gm47088, Gm24578, Capn7, Sharpin, ENSMUSG00000037438, Tmprss12, Gm22741, AV205837, App, Tead3, Srsf7, Ttc39d, Pcdhb6, Galr1, Ptgs1, ENSMUSG00000099470, Ccn5, Gm24473,
Pcif1, Igsf10, Gm38186, B3galnt1, Lmna, Cimap3, ENSMUSG00000106093, Abca1, Gm12596, Zbtb8os, Cnksr1, Crmp1, Zar1-ps, ENSMUSG00000082402, Lfng, Katnal1, Ccdc136, Pdia4, Gm53047, Gm19761, Gm18258, 1700029H14Rik, Purg, Misp3, Mir1199,
Irx6, Gfod2, Tmed6, Pkd1l2, Mpzl3, Gm48840, Gm24289, Spin4, ENSMUSG00000101223, Akap19, Neu2, Smg7, Ildr2, Nuf2, ENSMUSG00000104126, Mfsd4b3-ps, Cabcoco1, Ovca2, ENSMUSG00000088670, ENSMUSG00000093908, Ccnk, Setd3, Gm35413, Fam8a1, Id4,
Auh, Anxa7, Trav7n-4, Gm25130, ENSMUSG00000089250, Tob2, Gm49734, Dppa2, ENSMUSG00000116919, Brd2, Gm18764, Isoc1, Gm50247, Gm24679, Gm50158, Trmt112, Tmem109, Ms4a4a, Afap1l2, Apbb1ip, AV039307, Ttbk2, ENSMUSG00000092719, Cse1l, Gm42842,
Gm42672, Virma, Rab42, Fbxo6, Ppm1g, ENSMUSG00000098599, ENSMUSG00000099235, Gm42829, Rbakdn, Gm43873, Mir196b, Fam13a, Reep1, Gm43952, Gm44312, Smg9, Zfp574, Chst8, Tulp2, Gm45478, Nupr1, ENSMUSG00000108479, Klhl26, Myo9b, Haus8,
Mylk3, Cibar2, Mfrp, Hoatz, Ube2q2, Mtmr1, Gm15058, Ormdl1, Pms1, Gm28778, Thsd7b, Ccn2, Cenpw, Bloc1s1, ENSMUSG00000087347, Gm44665, Cluh, Mycbpap, Kctd2, Atp5pd, ENSMUSG00000098792, Immp2l, Pnpla8, Gm47096, Idi1,
Gm48574, Bmp6, Cenpp, Nol8, Gm3164, Rec8, Gnrh1, Wbp4, Elf1, Zhx2, Asap1, Ncaph2, Lmf2, Bcdin3d, Gm49953, Safb, Commd10, ENSMUSG00000117588, Csf2ra, Nrarp, Pax1dt, Pmvk, Syde2, Nfx1, Rnf38,
Gm12890, Gm23834, Ubr4, Gm13074, Galnt9, ENSMUSG00000096238, Gm57857, Chlsn, ENSMUSG00000093856, Arpc1a, Vmn1r27, Smyd5, Phc1, Iffo1, Emp1, ENSMUSG00000097266, Pcf11, ENSMUSG00000106046, Ino80e, Tmem219, Cox6a2, Lig4, Naxd, Lyl1, Nkd1,
Gm10631, Slc7a6, 2310022B05Rik, Gm48627, Topbp1, ENSMUSG00000118396, Trank1, Cx3cr1, Rpsa, Gm24044, ENSMUSG00000080254, Gm15378, Nop58, Mtrf1l, Sobp, ENSMUSG00000083022, ENSMUSG00000082614, Pld6, ENSMUSG00000084251, C1ql1, Rpl18a-ps1, ENSMUSG00000112421, Isca2, Fcf1, ENSMUSG00000104729,
Zfp184, Gm11280, ENSMUSG00000085603, Nim1k, ENSMUSG00000114369, Adk, Opn4, Ccdc25, Lrch1, Cog3, Tmtc4, Dap, Maf1, Apol7b, Pick1, Gm49486, Kansl2, Gm49960, A930007A09Rik, Usp25, ENSMUSG00000114993, ENSMUSG00000095947, Tmem217, Safb2, Slc30a6,
Zfp36l2, Zfp407, Stip1, Nsmf, ENSMUSG00000092845, Ccdc187, Or5w11, ENSMUSG00000077236, Mkks, Slx4ip, Gm56450, Gm14342, Tcea2, Arhgef26, ENSMUSG00000095712, Entrep3, ENSMUSG00000086718, Rsbn1, Gm42697, Ptgfr, Gm43618, Cc2d1b, Gm12743, Gm12863, Nfyc,
Gm13013, Gabra2, Fam20c, Gm43155, Gm25373, Gm24537, Gm17199, Gm45170, Picalm, 2310010J17Rik, ENSMUSG00000108351, Ifitm1, ENSMUSG00000110127, Galnt7, Or10k2, Cdh3, Zfp558, Jade3, Zfp36l3, Ubqln2, ENSMUSG00000093286, Wasf1, Gpr6, Anapc16, Ascc1,
ENSMUSG00000112789, Hcfc2, E2f7, Thoc5, Xtbd1, A430108G06Rik, Gm12732, ENSMUSG00000092641, Smarcd2, ENSMUSG00000059706, Gm16045, Sdc1, Gm24429, Eml5, A330033J07Rik, ENSMUSG00000114179, Fam169a, Gm2956, Gm27185, ENSMUSG00000087652, ENSMUSG00000114396, ENSMUSG00000115140, Maff, Abat, Setd4,
Nfatc1, Gm50375, Armh3, 4930505N22Rik, St6galnac4, Cdh26, Gm23850, Gm24920, Tspan2, Tspan2os, St7l, Capza1, Tspan5, Bmpr1b, Cfap418, ENSMUSG00000106355, Ccne2, Elp1, Abitram, Gm22497, AU040320, Ncdn, Gm12939, 4933427I22Rik, Ube3c,
Pcdh7, Gm34648, Cops4, B230112J18Rik, ENSMUSG00000098131, Get4, ENSMUSG00000087248, Gpr37, Parp12, 4930599N23Rik, Zfp282, ENSMUSG00000096560, H1f10, ENSMUSG00000106591, Ube2s, Klf13, Galnt18, ENSMUSG00000108847, Zdhhc2, Zfp964, Gm15890, Acp5, Gm47350, Gm17828, Gpd1l,
5830454E08Rik, Exosc7, Zdhhc3, Ophn1, Phf8, ENSMUSG00000101443, Rpl7, Mars2, Cdc40, 9030612E09Rik, ENSMUSG00000085779, B9d1, ENSMUSG00000060808, Pld2, ENSMUSG00000072768, Myo1c, Dnajc7, Nbr1, Gm9077, ENSMUSG00000096940, Gm48237, Pacs2, Ighv10-3, ENSMUSG00000106077, Gm48883,
Gm23972, Ankdd1b, ENSMUSG00000114759, Tmem65, Gm10863, Rnu12, Slc38a2, 1700120C14Rik, St6gal1, BC106179, Masp1, Rtp4, Gm45338, Gm15318, Gm50336, Gm20391, Polr2g, Prkcq, Fahd2a, Adissp, Pank2, B4galt5, Rnf114, Gm14410, Gm25152,
Hdgf, Fdps, ENSMUSG00000105204, Crtc2, Ube2uos, Lrrc42, Ift25, Zscan20, Zfp362, Nkain1, Gm13047, Slc25a34, Chrna9, Gm42668, Lrrc8c, Clip1, Auts2, Sh2b2, Elfn1, Pan3, Znrf2, ENSMUSG00000107880, Rab43, Gm43863, Lipt2,
Gm34821, Mosmo, ENSMUSG00000097343, Tial1, ENSMUSG00000087750, Gm23904, ENSMUSG00000110642, Cpne7, Yipf2, Timm29, ENSMUSG00000088028, Nxpe1-ps, Igdcc4, ENSMUSG00000095892, Gdi1, Gm7891, Clasp1, Gpr39, Cfap126, Hlx, Pkib, Ncln, Gm20110, Rap1b, Pisd-ps1,
Samd14, Nfe2l1, Erh, Slc39a9, Tc2n, ENSMUSG00000096694, Wnk2, Zfp458, Zfp748, Gm47533, ENSMUSG00000062279, Glo1, Aif1, Gm18733, ENSMUSG00000117375, Abcg8, Thoc1, ENSMUSG00000118257, Trim36, ENSMUSG00000103616, ENSMUSG00000100430, ENSMUSG00000084742, Gm50232, Nxf1, Pip5k1b,
ENSMUSG00000117979, Pi4k2a, Gm50334, Suv39h2, Pbx3, Lhx6, Or10ag58, Hipk3, Pla2g4e, ENSMUSG00000087555, Dnmt3b, ENSMUSG00000079000, Mir499, Tm4sf1, Ubqln4, Mir7014, Cd53, Gm22337, Gm25013, Gm42705, Asph, Dhcr24, Eps15, ENSMUSG00000096350, Iffo2,
ENSMUSG00000087541, Epha5, ENSMUSG00000089809, Ncf1, Lipe, Mtmr10, Gm45212, Gm44946, Gm32816, Gm5354, Usp10, ENSMUSG00000092329, Irf8, Pard3, Izumo1r, Sik2, ENSMUSG00000087731, Cask, Tbl1x, Il1rapl1, Mgat4a, Gm26813, ENSMUSG00000095281, ENSMUSG00000095942, Elk4,
ENSMUSG00000087627, ENSMUSG00000099119, Amd1, Gm18305, Gm48148, Gm10787, Phlda1, Cnot2, Gm31593, Dtx3, Fstl4, Gm11478, ENSMUSG00000085992, Ftsj3, Psmc5, Sdk2, Hectd1, Efcab11, Tdp1, A530084C06Rik, ENSMUSG00000086567, Gm48500, Ctsl, Mtx3, Btf3,
Gm9828, Foxd1, Fgf10, Samd4, Gm8353, Gm7106, Mlnr-ps, Retreg1, Gm49490, ENSMUSG00000058357, Arfgap3, Asic1, Dexi, Dnajb11, Tbccd1, Wtap, Tbc1d22b, Tmem217b, Gm28052, Bag6, ENSMUSG00000061062, Rps19-ps4, Pacs1, Gm13217, Bmi1,
Camsap1, Cacfd1, Phf19, Stom, Ly75, ENSMUSG00000087518, Gpr155, ENSMUSG00000087176, Fkbp7, Snph, Emilin3, Actl6a, Mbnl1, Tmem131l, Kirrel1, Hax1, Gm19710, Pde4dip, Gm42820, Nfkb1, Miga1, Lyn, ENSMUSG00000092724, Pgap4, Acer2,
Gm12922, Eva1b, Lzic, Nmnat1, Gm15733, Napepld, Add1, Mir7036b, Tbc1d14, Anapc4, Cryba4, Srrd, Hps4, ENSMUSG00000072576, Zfp655, ENSMUSG00000107037, Copg2, ENSMUSG00000085321, Gm44282, Nup210, Lmcd1, Srgap3, Gm44081, Pparg, Zfand4,
Gm44103, Chd4, Gm29442, Tph1, Pgm2l1, 1700008J07Rik, Bag3, Colgalt1, Wwp2, Fcsk, Banp, Il17c, Gm48142, Dzip1l, Bsn, Arih2, Gm49343, ENSMUSG00000083117, Cavin2, ENSMUSG00000089276, Rnpep, Gm17781, Zbtb41, Dcaf6, Mpc2,
Tlr5, ENSMUSG00000099247, Igf1, Osbpl8, Ptprb, Egfr, Trim16, Eral1, Cdk12, Axin2, Mia2, Entpd5, Cdca4, Nup153, Ankra2, Utp15, Gm24527, Depdc1b, ENSMUSG00000090358, Trav7-5, ENSMUSG00000115435, Gm24789, Gm49786, 4930402D18Rik, ENSMUSG00000093387,
Apol7e, Rpl3, Gm25375, Pigx, Cep19, Dynlt2b, Nfkbiz, Vgll3, Itsn1, 2410017I17Rik, Efna5, Lrpprc, Spry4, Dym, Epg5, Syvn1, Asrgl1, ENSMUSG00000024658, Minpp1, Gm54639, Poll, Dpcd, ENSMUSG00000082727, Ttf1, BC005624,
Usp20, Gm28793, Hoxd9, Nr1h3, Spef1, Cdc25b, Snx21, Rtel1, Egfem1, ENSMUSG00000065361, ENSMUSG00000102505, Dclk1, Ift80, Tent5c, ENSMUSG00000053957, Wdr47, Fam219a, Dnai1, Ttc39b, Ipp, Gm25604, Slc2a5, ENSMUSG00000087094, Xrcc2, ENSMUSG00000087258,
Gm42798, 1700126H18Rik, ENSMUSG00000105129, ENSMUSG00000080412, Bud23, Dnajc30, Pdgfa, Micall2, ENSMUSG00000106836, Or2a57, Igkv8-24, Igkv8-18, Aak1, 2610306M01Rik, Hdac11, Mir7045, Rbm42, Nkg7, Gm44816, Gm44780, Snrpa1, Idh2, Alg8, Rab8a, Cnep1r1,
Gm45702, Slc37a4, Mir6385, Ppib, Gm24615, Mlh1, Epm2aip1, Eda, Armcx5, Kcnq5, Orc2, ENSMUSG00000101188, Rps13-ps7, Gm20342, Adora1, 4933436E23Rik, Gm37030, Mcu, ENSMUSG00000071280, Pwwp3a, Adat3, Scamp4, Urgcp, Chd3, Ezh1,
Gm22303, Gm48044, Cdc50b, Zfp839, Ptch1, Kcnma1, Trav5n-4, Lrp10, ENSMUSG00000115767, Gpc6, Rpl37, Rictor, Scrt1, Gpt, Cdpf1, Nell2, Gm38144, Hdac7, Prkdc, Mcm4, Gm49619, Gm49798, Zfp13, Ptprs, Clip4
